Organism: Rattus norvegicus
Source: Gene Ontology annotations
Aspect: molecular function
Evidence codes: IBA biological aspect of ancestor; IEA electronic annotation; ISO sequence orthology; ISS sequence or structural similarity

Genes annotated directly (1):
- Yrdc (yrdC N(6)-threonylcarbamoyltransferase domain containing): enables, IEA; ISS; IBA; ISO

GO term: L-threonylcarbamoyladenylate synthase activity
Catalysis of the reaction: L-threonine + hydrogencarbonate + ATP = L-threonylcarbamoyladenylate + diphosphate + H2O.
Identifier: GO:0061710
Parent terms: is a nucleotidyltransferase activity
